GO term: polysaccharide biosynthetic process
Species: Sus scrofa
Database: Gene Ontology annotations
Description: The chemical reactions and pathways resulting in the formation of a polysaccharide, a polymer of many (typically more than 10) monosaccharide residues linked glycosidically.
Identifier: GO:0000271
Synonyms: glycan biosynthesis; glycan biosynthetic process; polysaccharide anabolism; polysaccharide biosynthesis; polysaccharide formation; polysaccharide synthesis
Parent terms: is a polysaccharide metabolic process; is a macromolecule biosynthetic process; is a carbohydrate biosynthetic process
Child terms with annotated genes: glucan biosynthetic process (12)
Aspect: biological process
Evidence codes: IBA biological aspect of ancestor; IEA electronic annotation

Genes annotated directly (3):
- HAS1 (hyaluronan synthase 1): involved in, IBA
- HAS2 (hyaluronan synthase 2): involved in, IBA; IEA
- EXT1 (exostosin glycosyltransferase 1): involved in, IEA

Further genes annotated to more specific terms (12):
- ACADM (acyl-CoA dehydrogenase medium chain)
- AGL (amylo-alpha-1, 6-glucosidase, 4-alpha-glucanotransferase)
- EPM2A (EPM2A glucan phosphatase, laforin)
- GBE1 (1,4-alpha-glucan branching enzyme 1)
- GYG1 (glycogenin 1)
- GYG2 (glycogenin 2)
- GYS1 (glycogen synthase 1)
- GYS2 (glycogen synthase 2)
- NR1D1 (nuclear receptor subfamily 1 group D member 1)
- PGM2 (phosphoglucomutase 2)
- PPP1R3C (protein phosphatase 1 regulatory subunit 3C)
- UGP2 (UDP-glucose pyrophosphorylase 2)
